Organism: Homo sapiens
Source: Enrichr library DisGeNET
Set type: genes associated with a disease
Resource: https://www.disgenet.org

Genes (50):
MEN1 PRKACB HLA-A TNXB CYP11A1 AVPR1A HSD3B1 PDE11A LOC112268338 GLO1 CYP2C19 GIPR RNU1-4 TNXA LEP HTR4 CYP21A1P POMC HSD3B2 TXNRD1 AVPR2 GIP COASY STAR MC2R
G6PC1 NF1 CYP4F3 KCNA3 PRKAR1A PDE8B HLA-B CYP11B2 HSD11B2 SULT2A1 CRH CYP2B6 NR0B1 HLA-C POR TP53 CYP17A1 CYP21A2 CYP11B1 HSD17B6 AR PRKACA CHST3 ARMC5 KCNJ5

Gene list: Congenital adrenal hyperplasia
